# positive regulation of cardiac muscle cell differentiation

Organism: Gallus gallus
Source: Gene Ontology annotations
Aspect: biological process
Evidence codes: IEA electronic annotation

Any process that activates or increases the frequency, rate or extent of cardiac muscle cell differentiation.

Genes annotated directly (2):
- MYOCD (myocardin): involved in, IEA
- MEF2C (myocyte enhancer factor 2C): involved in, IEA

Further genes annotated to more specific terms (1):
BMP4

Identifier: GO:2000727
Synonyms: positive regulation of cardiomyocyte differentiation
Parent terms: is a positive regulation of striated muscle cell differentiation; is a positive regulation of cardiocyte differentiation; is a regulation of cardiac muscle cell differentiation
Regulates: positively regulates cardiac muscle cell differentiation
Child terms with annotated genes: positive regulation of cardiac muscle fiber development (1)
